Gene set: GOBP_REGULATION_OF_GLUTAMATE_SECRETION
Species: Homo sapiens
Database: MSigDB 2026.2.Hs, GO biological process
Description: regulation of glutamate secretion
Exact source: GO:0014048

Members (15):
- STXBP1 (syntaxin binding protein 1)
- GABBR1 (gamma-aminobutyric acid type B receptor subunit 1)
- RAB3GAP1 (RAB3 GTPase activating protein catalytic subunit 1)
- NTSR1 (neurotensin receptor 1)
- NPY5R (neuropeptide Y receptor Y5)
- KMO (kynurenine 3-monooxygenase)
- AVP (arginine vasopressin)
- ADORA2A (adenosine A2a receptor)
- SLC38A2 (solute carrier family 38 member 2)
- AVPR1A (arginine vasopressin receptor 1A)
- DTNBP1 (dystrobrevin binding protein 1)
- SYT4 (synaptotagmin 4)
- ADORA1 (adenosine A1 receptor)
- GRM2 (glutamate metabotropic receptor 2)
- GRM7 (glutamate metabotropic receptor 7)
